# PATZ1 (POZ/BTB and AT hook containing zinc finger 1)

Organism: Homo sapiens
Source: ChEA3 tissue library, lung
Content: genes co-expressed with the factor in samples of this tissue

Co-expressed genes (300):
APH1A, EHMT2, SMARCD2, TRAF4, BAG6, ZBTB12, MEX3A, LSM14B, UBQLN4, MAGEF1, RCC2, ARHGEF19, ZNF664, MARCKSL1, ZNF768, GNAS, MAZ, MTA1, DLG3, ZNF512B, EEF1G, TCF3, ADGRL1, EFNB3, ASPNAT,
PODXL2, SETDB1, CPSF7, ILF3, PRRC2A, CHD3, FOXP4, HIRA, EEF1A1, SPTBN2, HNRNPA0, HNRNPL, WDR6, CDC42BPG, SREBF2, SCRIB, UBTF, BCL9, MTA2, TET3, CBX2, RPS7, VANGL2, PRR36, SPINDOC,
SEMA6C, HNRNPA3, USP19, CCAR2, DDR1, SERTAD4, CLSTN1, SMARCD1, BRPF3, ZMYM3, REPIN1, EPCAM, AKAP1, LRP5, QARS, RAC3, SNRNP200, GANAB, RXRB, EIF3L, KHDRBS1, TMEM94, ATXN7L3B, ANP32A, HNRNPUL2-BSCL2,
ATXN7L3, MEN1, HNRNPA1, PRRC2B, RAI1, TBC1D16, RBM15B, ARVCF, ATXN2L, HDGF, PTPRF, FBXL19, NONO, GSE1, FBRSL1, RABL6, CHD4, FOXK2, RNF40, SBF1, UBN1, MAST2, CAMSAP3, LRRC45, RBBP8NL,
KLHDC3, KLHL23, CANT1, HIP1R, RGL2, B4GALNT4, EFNA3, TMEM123, PUM2, UBE2Q1, NELFB, SSRP1, NUMA1, CPSF1, TOMM20, GIT1, PYGO2, RBM10, CREB3L4, YTHDF1, NCOA5, FBXO41, MDC1, ATP1A1, CMTR1,
GLYR1, PRPF19, SEPHS1, PLEKHA7, PBX2, SMG7, HID1, PCNX3, DHX40, AIF1L, SF1, RPS11, SLC35E2B, PHF2, PPP1R26, ZBTB39, CYB561, CELSR2, DTX3, BAHCC1, PAQR4, FAM168B, RTL6, TAF4, TLX1,
HCN3, CNOT3, SMARCC1, NIPSNAP1, CDH24, VPS52, GMEB2, TFDP1, IGSF9, SMARCB1, DHX9, MARK2, RAVER2, LMNB1, PKP4, CCHCR1, DUS1L, COL9A3, PRR12, MCM2, ZNF318, AGAP1, SAMD1, HOXC12, HNRNPUL2,
ZNF48, PAK6, MSH5-SAPCD1, ANAPC2, MDK, LTBP3, KDM5C, CEP131, SYT7, SAPCD2, PAIP1, CHERP, PYCR1, PTOV1, FAM168A, NHSL3, MLLT1, BMF, SCAP, C15orf62, RNF44, POGZ, HCFC1, KHSRP, CRISPLD1,
SBK1, PIP4K2B, HDAC2, ATAT1, DGCR2, EPHB3, AP000344.4, NUP210, RGP1, WNK2, RPL23AP42, ZBTB7B, ERBB3, UNC119B, RECQL4, ANKRD13B, MAML1, CADM4, METTL13, ACIN1, VAV2, APP, IL17RC, DVL1, TRIM28,
RPS10, DCAF7, PABPC1, EIF3C, ZBTB42, COPG2, TMEM198, PIAS3, ARHGEF16, BRSK2, RPL6, TMTC4, BTBD2, PCDHB2, NET1, KAT2A, RPLP0, KDM1A, INTS1, RPRD1B, TEAD2, RUSF1, SLC25A23, PDE9A, PTBP1,
CRAMP1, FAAP100, ZNF784, ARHGAP39, CUEDC1, ZBTB22, TTLL12, HOOK1, SMPD4, MTMR4, AZGP1P1, CTD-2318O12.1, SCAMP5, OTX1, KDM4A, HTATSF1, EEF2, JADE3, MLLT6, CLK2, ATF6B, SACK1H, PHF10, ACVR1B, MMP15,
AXIN1, AKT1, LLGL1, PLCB3, ARHGAP33, GTF2I, SLC37A4, FUS, RHPN1, TAF6L, GCN1, CENPB, DDX23, TLE5, CBX1, DENND4B, SP1, MELTF, INPPL1, TDRKH, MACROH2A2, ESRRA, PEX5, DVL3, LARGE2
